Organism: Homo sapiens
Source: Enrichr library Rare Diseases AutoRIF ARCHS4 Predictions
Set type: genes associated with a disease
Resource: https://amp.pharm.mssm.edu/geneshot/

Genes (200):
OAS2, NCF4, NCF1B, NFKB2, CCR1, PSD4, RAC2, IRF1, RASGRP2, ATP2A3, ARHGAP4, TLR1, TCIRG1, LILRB1, CDC42SE1, STK4, SIPA1, MOB3A, RASSF2, FNBP1, WAS, PARVG, PIK3CG, MCL1, SYK,
MYO1F, SSH2, PIK3R5, PREX1, SLC15A3, SBNO2, AKNA, NOD2, STAT5A, ADAR, PTAFR, HLA-A, TFEB, TYK2, WDFY4, CSF2RB, STAT5B, PILRA, GBP2, GNAI2, CTB-133G6.1, CD53, OSCAR, TLR8, RASSF5,
LILRB3, RCSD1, TRIM25, DENND4B, HLA-E, CORO1A, LSP1, RUNX3, DOCK8, THEMIS2, TNIP1, PRKCD, LILRB2, TGFB1, FGD2, STAT6, HCK, ADCY7, FCGR2B, EFHD2, CD48, LCP2, PARP14, JAK3, RNF213,
DENND1C, FCGR2C, STX11, NLRC5, RAPGEF1, PRMT2IP, ARHGAP45, EHBP1L1, ITGAM, FMNL1, ADGRE5, RASAL3, ADAM8, ARHGEF2, DOCK2, TMC6, TEP1, CSK, CCDC88B, INPP5D, PLEK, DOK3, PIK3CD, ELL, HLA-DRB1,
TNFRSF14, IL10RA, NCF1, ADGRE2, TRAF1, ARHGAP25, LYN, TNFRSF1B, AP5B1, TRIM22, UNC13D, CYBA, ARHGAP27, PTPRE, EVI2B, GPSM3, TLR2, IRF5, PLEKHO2, SUN2, ARHGEF1, VAV1, FERMT3, RHOG, PIK3AP1,
PTPRC, ARHGAP9, PLCB2, VSIR, NCKAP1L, LRCH4, LAPTM5, MPEG1, IL17RA, TMC8, TLN1, DENND3, ARRB2, GRK6, GRK2, ELF4, ALOX5, APBB1IP, PTPN6, CTSS, NCF1C, STXBP2, RPS6KA1, SIGLEC9, NRROS,
HCLS1, SPI1, SASH3, RIN3, BTK, LGALS9, RELT, SMAP2, FGR, AC013264.1, PTK2B, FBRS, HLA-B, KLF13, MYO1G, LITAF, CYBB, APOBR, LCP1, TRANK1, ARAP1, MYO9B, CYTH4, NBEAL2, EMILIN2,
NADK, IRAK3, TAP1, SLC12A6, KDM2A, CHST11, SH3BP1, CYTH1, IL6R, ITGAX, GMIP, ARHGAP30, MAN2B1, PPM1M, CD4, VASP, CD37, IKZF1, WIPF1, NCF2, MX2, PPP1R18, AOAH, DOCK11, TRAPPC10

Set: Blastic plasmacytoid dendritic cell
